Paraganglioma
Homo sapiens, DisGeNET, all sources

UMLS: C0030421
Class: Neoplastic Process

Score 0.3 or more (13):
SDHD, SDHB, SDHC, VHL, EPAS1, SDHAF2, TMEM127, EGLN1, MDH2, BAP1, SSTR2, TP53, PTEN

Score 0.1 to 0.3 (14):
SDHA, ATRX, ATM, CCND1, DLST, DAXX, SARDH, MAX, RET, SORD, SST, SLC25A11, SDS, C11orf65

Score below 0.1, mostly text-mined (138):
FH CHGA HIF1A MEN1 CRYGD NF1 S100A1 S100B TH VEGFA SMUG1 MIR210 CDKN1B CDKN2A SLC6A2 CALCA ERBB2 FGFR1 FLT1 IDH1 IDH2 INSM1 SLC26A4 PGR PNMT
PPARA PPY SLC18A2 SYP PROM1 MPZL2 ISCU ACACA PARP1 AGRP BCL2 BRAF CALM1 CALM2 CALM3 KRIT1 CD44 CDKN1C CHGB COL11A2 CSF2RA DBH DNMT3A TYMP EDNRA
ENG ENO2 ENPEP FGFR3 FOLH1 GATA3 GDNF GNA12 GRN GSK3B GUSB HPT HRAS HTC2 IFI27 IGH JAG2 KIT KRAS STMN1 SMAD4 MGMT MITF MKI67 MUC1
MYC MYO5B NME1 NNMT NRTN SLC67A1 PCNA PDGFRA PDGFRB POMC PPP2R1B PSMD9 PTGS2 RBP1 RPS6KB1 CX3CL1 SNAI1 TRBV20OR9-2 TTR TWIST1 VCAM1 PRDM2 CXCR4 KMT2D GPR68
PDE8B PHOX2B ARTN AIP MTA1 BMS1 SCO2 TRAP1 MERTK ZNRD2 DCTN6 NES RASSF1 FGF21 CD274 PDE11A TMED7 PDP1 MAML3 CMAS SDHAF3 NLGN4X MIB1 CDC73 CAMKMT
TET1 RASSF5 EGLN2 CNTN4 TICAM2 LINC01194 MIR21 MIR382 TMED7-TICAM2 LINC01672 RAB4B-EGLN2 H3P23 H3P10
